LYRM5
Homo sapiens, miEAA, NPInter mature

microRNAs (16):
hsa-miR-1183, hsa-miR-1207-3p, hsa-miR-1236-3p, hsa-miR-1266-5p, hsa-miR-1290, hsa-miR-141-3p, hsa-miR-16-1-3p, hsa-miR-183-3p, hsa-miR-2116-3p, hsa-miR-222-3p, hsa-miR-3126-3p, hsa-miR-320e, hsa-miR-378c, hsa-miR-590-3p, hsa-miR-660-5p, hsa-miR-944
